regulation of ceramide biosynthetic process (GO:2000303)
Drosophila melanogaster, FlyEnrichr library GO Biological Process GeneRIF

Set type: genes linked to the term through PubMed papers that mention both

Genes (9):
bchs, GlcT, Sirt2, schlank, CDase, egh, brn, Gba1b, Gba1a
